Organism: Homo sapiens
Source: ChEA3 tissue library, pancreas
Content: genes co-expressed with the factor in samples of this tissue

Co-expressed genes (300):
DYRK1A, ZNF805, AGTPBP1, ZSCAN29, PARD3, CSNK1G3, VCPIP1, RMND5A, RAPGEF2, ZBTB1, SETX, ZBTB34, SDE2, MPZL3, RNF19A, YOD1, MAN1A2, ARHGAP12, SPTY2D1, RASA2, FEM1C, SMARCA5, ETV3, PAN3, AL109923.1,
ZNF484, FBXL3, SEPSECS, DDX6, PPP4R3A, LRRC37A15P, MIER3, ZFAND4, HMG20A, HECTD1, NBAS, CGNL1, NCOA2, CARNMT1, FCHO2, FHIP1A, ZRANB1, NUDT4B, NUDT4P2, RIOK3, MAP3K1, CRYBG3, ZNF624, TLR1, RPS6KC1,
FBXW7, CDKAL1, NRIP1, MCL1, RP11-255H23.2, PELI2, WDFY1, OTUD1, DHX8, TBC1D23, DMXL1, TNFAIP8, RELL1, NAA30, ARHGAP5, GCOM1, WAPL, CEP120, CNOT6L, SLAIN1, SLC39A8, USP6NL, ZBTB18, HECA, STAG1,
HIPK3, RAB8B, MBTD1, EXOC6B, DOCK1, H4C2, ZCCHC2, PIKFYVE, MTMR10, ZNF845, STRN3, MIB1, SWT1, ZBED6, ELF2, RAPGEF5, ARRDC3, CAB39, CCSER1, MAN2A1, ZBTB10, SCYL2, MAPK6, RIT1, PRKD3,
SNRK, RIC1, METTL25, SUCO, GCC1, DPF3, EIF4B, GDAP2, BNIP2, RAB33B, SGMS2, MARCHF7, MALT1, ERBIN, PARG, RALGPS2, SLC30A7, KBTBD11, PTPN4, SETD3, ZNF267, CDYL, COP1, ZSCAN12, TBCEL,
PTAR1, RBM12, CAMSAP1, CDC42SE2, ACAP2, RGPD8, SCAF8, TRAPPC10, ARAP2, ABI1, RBM15, AP1AR, FBXL13, ZNF107, NEK4, CADPS2, RC3H2, SNX30, TRIB1, SLC16A6, OTULIN, TCP11L2, CD2AP, ZNF678, AP4E1,
LIN54, BZW1P2, ZFY, KBTBD8, MEX3C, WRN, MKRN1, SP3, ZNF732, PPM1A, USP25, H2BC4, CAMK4, SPTBN1, ICE1, ZNF625, OPA1, ANKRD13C, UBR2, RLIM, CYLD, KDM4C, RAPGEF6, B3GNT2, TASOR,
GNA13, ELF1, H2AC21, YME1L1, PIK3CA, ZNF227, MGA, FBXO34, MFHAS1, NCOA4, CEP192, MIER1, SNX18, SPOPL, LARP1B, RANBP9, JMY, POLR2M, GABPA, PDIK1L, H1-2, TRIM23, H2AC20, RNF139, EPS15,
DHX40, MKLN1, ZEB2, KLF9, FAM76B, CCNY, JAK2, MPP7, RO60, PANK3, FAM107B, EXOC6, ZNF730, H4C5, MED13, ELK4, ZNF28, FNIP1, PCMTD1, CCNT1, ZFX, WDR11, OSBPL8, HAPSTR1, PIK3C3,
RC3H1, ZZZ3, STYX, SAMTOR, ASB7, RANBP6, PALM2AKAP2, STAM, AKAP10, ZNF792, PHF3, ZNF100, RP11-303G3.10, TMEM131L, CEP44, H2AC8, EIF2AK3, DENND1B, BRWD3, ST8SIA6, CEP85L, PACSIN2, SLC10A7, VPS54, PPP1R15B,
TENT2, MYRIP, C9orf72, ARHGAP10, OR4L1, NCOA3, SYNE1, VPS13D, POMK, RAB21, UBE3A, BBOF1, ZNF75A, PTEN, IPMK, EAF1, SLAIN2, EEIG2, RP11-1070B7.3, TRIM35, LRRK2, RNF217, ACBD5, N4BP2, TRAPPC8,
KIAA0513, PARP8, KHNYN, CMPK1, RHBDD1, MYLIP, CCDC7, RBMXL1, RIPOR2, ZNF525, ZNF468, SPATA31G1, CDC42, FEM1B, ZNF727, ZNF737, AFTPH, BAG5, EFL1, NET1, FAM114A2, MFAP3, VPS50, ARHGAP18, KRTAP9-2

Transcription factor: BACH1 (BTB domain and CNC homolog 1)
